Organism: Sus scrofa
Source: Gene Ontology annotations
Aspect: biological process
Evidence codes: IBA biological aspect of ancestor; IEA electronic annotation; ISS sequence or structural similarity

Genes annotated directly (5):
- GATA6 (GATA binding protein 6): involved in, IEA
- MRTFA (myocardin related transcription factor A): involved in, IBA
- MRTFB (myocardin related transcription factor B): involved in, IBA
- MYOCD (myocardin): involved in, IBA; IEA
- MEF2C (myocyte enhancer factor 2C): involved in, ISS

Further genes annotated to more specific terms (11):
- MESP1 (mesoderm posterior bHLH transcription factor 1)
- ENG (endoglin)
- ADM (adrenomedullin)
- EDNRA (endothelin receptor type A)
- EDNRB (endothelin receptor type B)
- APLNR (apelin receptor)
- HEY2 (hes related family bHLH transcription factor with YRPW motif 2)
- HES1 (hes family bHLH transcription factor 1)
- EFEMP2 (EGF containing fibulin extracellular matrix protein 2)
- NOTCH1 (notch receptor 1)
- QKI (QKI, KH domain containing RNA binding)

GO term: smooth muscle cell differentiation
The process in which a relatively unspecialized cell acquires specialized features of a smooth muscle cell; smooth muscle lacks transverse striations in its constituent fibers and are almost always involuntary.
Identifier: GO:0051145
Synonyms: nonstriated muscle cell differentiation
Parent terms: is a muscle cell differentiation
Child terms with annotated genes: enteric smooth muscle cell differentiation (1); vascular associated smooth muscle cell differentiation (12)
